Compound: Verapamil hydrochloride
Species: Homo sapiens
Database: DSigDB
Evidence: PubChem bioassay activity

Targets (7):
- DRD3 (dopamine receptor D3)
- TDP1 (tyrosyl-DNA phosphodiesterase 1): Potency 16.3601 uM
- DRD2 (dopamine receptor D2)
- CYP3A4 (cytochrome P450 family 3 subfamily A member 4): Potency 0.631 uM; Potency 2.5119 uM
- NR1I2 (nuclear receptor subfamily 1 group I member 2): Potency 2.5119 uM
- KCNH2 (potassium voltage-gated channel subfamily H member 2): Potency 1.4125 uM; Potency 3.9811 uM
- ABCB1 (ATP binding cassette subfamily B member 1)
